# TBX20 (T-box transcription factor 20)

Organism: Homo sapiens
Source: ChEA3 tissue library, prostate
Content: genes co-expressed with the factor in samples of this tissue

Co-expressed genes (300):
KRT83, TSKS, BIRC7, SEL1L2, XPNPEP2, HAND1, CIDEA, PSD, DEFB124, CTD-2587H24.4, RHOXF1, FABP4, CES5A, LGALS12, RP11-578F21.6, CTD-2026G22.1, SLC39A12, PPP1R14A, SLC5A7, AC002985.3, CHURC1-FNTB, SNCG, FXYD6-FXYD2, HAS1, RP5-874C20.8,
SPINK4, CTD-2528L19.4, S100A6, IL13, NT5C3AP1, EGFL6, RP3-369A17.6, BTBD16, SLN, CEACAM21, CASR, GSTM1, COX7A1, SNX31, VIP, CES1P1, AURKC, TH, ANGPTL5, MROH2A, BCO1, RIT2, RP11-244E17.1, HCST, WDR49,
MAMSTR, GLT1D1, SYN1, TNNI2, SLC13A2, ARPC4-TTLL3, ART5, INMT-MINDY4, ZIM2, VASP, AOC4P, ATP13A4, NR1H4, PTGS1, TNNT3, IGLV8-61, GAL3ST1, DYNC1I1, REM1, GFRA3, SHD, CH17-224D4.2, PKD2L1, TULP2, CSNK1A1P1,
HSPA12B, PIWIL4, PPP1R36, CCDC178, NPAS1, PLAAT5, RARRES2, ZNF833P, PSME1, RASGEF1C, NYAP1, EVPLL, SLC6A12, TSNAXIP1, CRB2, MYO18B, SKAP1, WASHC3, CD81, SH3GL1P3, RSPO2, GAP43, P2RX6, GNA14, CLU,
KCNIP1, TOR1AIP1, AC008074.1, RTN2, IL34, MYL6, CTC-260E6.2, SEZ6L, TNNT2, PKIG, BATF, TBX4, ADCY8, HS3ST6, ZFYVE21, DRC10, ADGRB3, GEM, LGI4, ARHGEF25, ZHX1-C8orf76, NCAPH2, DNAAF19, AC084219.2, GRIN3B,
RNF130, TYROBP, THPO, STX4, MYOZ1, HOXB8, HPD, COLEC10, CPNE6, ALG1L1P, CCDC69, AC002310.11, FHL1, PDK2, TAC1, DNAAF11, IFFO1, RBP1, SYS1-DBNDD2, PRMT2, SMIM26, RAB3IL1, SLC8A3, SLC26A10P, CUTC,
PMF1-BGLAP, PTPRN, ODAD4, EBF3, ZNF222, PKHD1L1, CD19, CCDC61, CTSF, KCNJ12, SLC2A8, ALKAL2, PRPH, SPAG7, CATSPER3, ZNF846, KAT5, RAP1A, TCEA2, NSMCE4A, RAB23, TRPA1, EIF1, RUNDC3B, CCDC102A,
SLC30A8, PMM1, SCG5, DBH, ZNF34, TDRD3, DPEP2, EGFL7, NSMCE1, STMN2, PIP4P2, KLHL13, HEPH, LRRC23, BIVM-ERCC5, DYRK4, MFGE8, ZDHHC1, PTPN5, KIF25, SLC35F1, MCOLN1, FKBP7, KCNN1, AMPH,
TMEM255A, ABI3, SAAL1, THYN1, CCM2L, GALNT15, IL11RA, OCEL1, EIF2D, CYYR1, GSTM4, PRIMPOL, GPR34, TAS2R14, NIPSNAP3B, ZFP2, HLA-DRB1, RBM34, WDR25, BFSP1, GFRA2, RIBC1, PARP16, REEP2, MSANTD3-TMEFF1,
TMEM258, HHEX, FOLR2, PDE1A, ASGR2, KCND1, LOC102724594, MTMR14, RNF122, CES1, FXYD6, TMEM176B, PTPRA, ZNF410, HCFC1R1, ZNF143, TMEM132C, PPP1R3F, ZNF202, TLE5, TMEM219, BAG2, MIR1199, GPX4, COX7A2,
DES, ATOX1, PDCD1, RALBP1, DCTN2, GALNT8, RABAC1, ANKRD31, TDRD7, TRIM63, CRYZ, RP11-343C2.11, LENG1, FAM149A, RPL28, LCA5, RP11-762I7.5, CTNNAL1, HPGDS, KIF7, C7, JMJD6, MTCL3, HYI, CHRDL2,
COL4A6, ASB16, SUGT1P1, CFAP36, KIF5A, CHCHD6, RNF25, CCDC9, RADX, NTHL1, LARP7, ZNF454, CCDC198, MARK4, OPTN, CCNI2, MTA3, SLC9B2, ARMCX1, TBC1D10A, CYP7B1, LY86, ZNF77, PLIN1, HTRA1
